Organism: Mus musculus
Source: UniBind robust binding sites (part 4 of 6)
Method: ChIP-seq peaks with a well-placed motif match, within 1000 bases of a transcription start site; from most of the collection's experiments

Genes with a site, most supported first, continued:
Gm12915, Epha10, Gnl2, Dnali1, Snip1, Meaf6, Gm12932, Zc3h12a, Grik3, Stk40, Ago3, Ago4, Tfap2e, Zmym6, Dlgap3, Gja4, Gjb3, Nhsl3, ENSMUSG00000087575, Nkain1, Laptm5, Srsf4, ENSMUSG00000070717, ENSMUSG00000083368, Ythdf2,
Med18, Dnajc8, Xkr8, Map3k6, Sytl1, Slc9a1, Mir5122, Nr0b2, Lin28a, Gm13061, Cep85, Catsper4, Zfp593, Pdik1l, Extl1, Pafah2, Stmn1, ENSMUSG00000092812, Mtfr1l, Rsrp1, Srrm1, Rcan3, Cnr2, Fuca1, Lypla2,
Id3, E2f2, Luzp1, Kdm1a, 1700037C06Rik, Gm13001, ENSMUSG00000085833, ENSMUSG00000092848, ENSMUSG00000093294, Wnt4, Hspg2, Usp48, Alpl, Ece1, Ddost, Pla2g2c, Gm25280, Otud3, Akr7a5, Slc66a1, Iffo2, ENSMUSG00000094359, Mir7020, Igsf21, Arhgef10l,
ENSMUSG00000086159, Gm13031, Tmem82, Slc25a34, Plekhm2, Tmem51, Tmem51os1, Gm13062, Gm21411, Nppa, ENSMUSG00000094320, Mad2l2, Draxin, Fbxo6, Ubiad1, Gm15969, ENSMUSG00000086606, Ube4b, Tnfrsf9, Dnajc11, Espn, Kcnab2, Nphp4, Dffb, Cep104,
Trp73os, Wrap73, Tprg1l, Arhgef16, Ttc34, Pex10, Cfap74, Nadk, Slc35e2, Mmp23, Mib2, Fndc10, Ssu72, Tmem240, 1500002C15Rik, Atad3a, Atad3aos, Vwa1, Mrpl20, Ccnl2, Ube2j2, 9430015G10Rik, AW011738, Cdk6, Ankib1,
Krit1, Cdk14, Cldn12, Sri, Dbf4, Slc25a40, Crot, ENSMUSG00000099209, Gm37153, Tmem243, Elapor2, Gm15734, Gm42675, Pclo, Rsbn1l, A630072M18Rik, Gsap, Fam185a, Ccdc146, Armc10, Fbxl13, Napepld, Slc26a5, Reln, Orc5,
6030443J06Rik, Kmt2e, 5031425E22Rik, Pus7, Abcf2, Chpf2, Rheb, 2900005J15Rik, Actr3b, ENSMUSG00000105422, Htr5a, Cnpy1, 9530036O11Rik, Rnf32, Tyms, 3110082J24Rik, Selenoi, Drc1, Otof, Kcnk3, Dpysl5, Abhd1, Preb, Cad, Mpv17,
ENSMUSG00000101678, Gtf3c2, Nrbp1, Gm9970, Ift172, Prr14l, ENSMUSG00000097271, Slbp, ENSMUSG00000106834, Tmem129, Tacc3, ENSMUSG00000106896, Nicol1, Poln, Haus3, Mxd4, Gm15513, Gm43458, Fam193a, Slc75a1, Lrpap1, Sh3tc1, Man2b2, Evc2, Nsg1,
Bod1l, Cc2d2a, Prom1, ENSMUSG00000072962, Qdpr, Lap3, ENSMUSG00000029089, Kcnip4, Ppargc1a, Dhx15, 9230114K14Rik, Anapc4, Rbpj, Gm43396, Gm43199, Pgcka1, ENSMUSG00000093029, ENSMUSG00000097640, ENSMUSG00000106205, Klhl5, Rfc1, Uchl1, Uchl1os, Tmem33, Gm40314,
Shisa3, ENSMUSG00000106947, Kctd8, ENSMUSG00000093129, ENSMUSG00000043484, Gabra2, Nfxl1, Slc10a4-ps, Slain2, ENSMUSG00000052154, Zar1-ps, Sgcb, Gm43799, Snora26, Dancr, Gm43416, Scfd2, Fip1l1, Kit, ENSMUSG00000107061, Srd5a3, Clock, Gm7467, Aasdh, Spmap2l,
Epha5, Cenpc1, ENSMUSG00000106282, Grsf1, Mob1b, Npffr2, Mthfd2l, Areg, Rchy1, Thap6, G3bp2, Uso1, Naaa, ENSMUSG00000060183, Gm2673, Mrpl1, Fras1, Bmp2k, Gm9484, Prdm8, Prkg2, Gm35394, 5430416N02Rik, ENSMUSG00000098711, ENSMUSG00000098793,
Gm42690, Cops4, Mrps18c, Helq, Gm43511, Abraxas1, Gm43514, Klhl8, Hsd17b11, Nudt9, Gm43545, Pkd2, Thoc2l, Gm43302, Gbp6, Glmn, Rpap2, Gfi1, ENSMUSG00000090030, Dipk1a, Mtf2, Slc49a3, Pcgf3, Cplx1, Zfp1007,
Chfr, Ankle2, ENSMUSG00000104970, Pgam5, Pole, Pxmp2, P2rx2, Ep400, Gm15559, Gm42778, Pitpnb, ENSMUSG00000099219, Gm27680, C130026L21Rik, Gm16019, Miat, ENSMUSG00000099010, Gm43758, Gm22740, Crybb3, Gm43246, Wscd2, Ficd, Gm43335, Coro1c,
Svop, Ung, Tchp, Git2, ENSMUSG00000107256, 2210016L21Rik, Sppl3, Acads, Pop5, Coq5, Cox6a1, ENSMUSG00000107288, Gm13832, Pxn, Mir7029, Rab35, 1110006O24Rik, Cit, Taok3, Nos1, Hrk, Gm43579, Rph3a, Acad12, Acad10,
Brap, Atxn2, Sh2b3, ENSMUSG00000104872, Vps29, Rad9b, Arpc3, Kdm2b, A930024E05Rik, Setd1b, Gm15751, Diablo, Kntc1, Rsrc2, Ccdc62, Gm37939, Abcb9, Sbno1, ENSMUSG00000099144, Kmt5a, Atp6v0a2, Ncor2, Tmem132b, Glt1d1, Piwil1,
ENSMUSG00000105483, Mrps17, Nipsnap2, Sumf2, Chchd2, Rabgef1, Galnt17, Eif4h, ENSMUSG00000107322, Gm50473, Cldn3, Stx1a, Bcl7b, Baz1b, Styxl1, Mdh2, Ywhag, Ssc4d, Polr2j, Lrwd1, Alkbh4, Prkrip1, Sh2b2, Cux1, 4933404O12Rik,
Ache, Mir8116, Gm43012, Gnb2, ENSMUSG00000090873, Fbxo24, Sp110-ps2, Zcwpw1, Zscan21, Cnpy4, Taf6, Gpc2, Stag3, Gm43720, Cox19, Micall2, Mad1l1, Chst12, Iqce, Foxk1, Radil, Gm43037, Actb, Rnf216, ENSMUSG00000104836,
Gm7291, Ints15, Gm42501, Kdelr2, Gm20635, Daglb, Cyth3, Usp42, Ccz1, Lmtk2, Bhlha15, Gm15708, Baiap2l1, Dmrt1i, Trrap, Zkscan14, Rnf6, Cdk8, Wasf3, Rasl11a, Mtif3, Gsx1, Flt3, Gm26597, Pan3,
Gm43460, Mtus2, Gm15721, Gm42791, 5930430L01Rik, Medag, ENSMUSG00000097321, Gm42642, Ppp1r9a, Gm26736, Asb4, Pdk4, Sdhaf3, Gm26774, Mios, Rpa3, Gm45062, Nxph1, Tmem168, Gpr85, Met, Gm43843, Cped1, Ptprz1, Aass,
Wasl, Gm22267, Snd1, Gm37940, Garin1b, Ccdc136, Ube2h, 1700095J07Rik, Mest, Podxl, Gm43154, Plxna4, Chchd3, Bpgm, Wdr91, Nup205, Mtpn, ENSMUSG00000029837, Dgki, D630045J12Rik, Ift56, Ubn2, Tbxas1, Hipk2, Parp12,
4930599N23Rik, Slc37a3, Mkrn1, Gm10244, Mrps33, Gm26833, Ssbp1, Ephb6, Casp2, 2010310C07Rik, Tcaf3, Tcaf2, Tpk1, Cntnap2, Ezh2, Rny3, Pdia4, Zfp212, Zfp783, Zfp956, ENSMUSG00000093085, Zfp467, Malsu1, Gsdme, Cycs,
5430402O13Rik, Gm44054, Mir148a, Snx10, Skap2, Gm44077, Hotairm1, ENSMUSG00000098537, Hoxa2, Hoxa4, Jazf1, Creb5, 9130019P16Rik, Wipf3, Fkbp14, Nod1, Gars1, Lsm5, Avl9, Kbtbd2, ENSMUSG00000108080, Vmn1r4, Lancl2, Abcg2, Nap1l5,
BB365896, Gm45060, Gm44389, Ccser1, ENSMUSG00000097924, Atoh1, ENSMUSG00000082115, Igkv2-137, Igkv2-112, Igkv6-32, Igkv3-12, Igkv3-7, Rpia, Rpl34-ps1, Gm44427, Krcc1, Mir8112, Rmnd5a, Gm44186, Rnf103, Mrpl35, Capg, Lrrtm1, Sema4f, Pcgf1,
ENSMUSG00000079511, Ccdc142, Ino80b, Mob1a, Bola3, Tex261, Nagk, Gm33024, Gm43957, Spr, Fbxo41, Gm43588, Nat8f4, Tprkb, Nat8f1, Gm7542, 4930553P18Rik, Tia1, Snrnp27, Aak1, 2610306M01Rik, Nfu1, ENSMUSG00000108118, Cfap92, Efcc1,
Gm44210, Hmces, Gm26636, H1f10, ENSMUSG00000106591, Ruvbl1, Gm44170, Kbtbd12, Podxl2, Gm44178, Zxdc, Slc41a3, Wnt7a, ENSMUSG00000108804, ENSMUSG00000097693, 1810044D09Rik, Tmem43, Chchd4, ENSMUSG00000087317, Adamts9, Lrig1, Kbtbd8, ENSMUSG00000085413, Suclg2, Eogt,
Gm44065, Gm23234, Pdzrn3, Crbn, Setmar, Arl8b, Cav3, Oxtr, Thumpd3, Gm43868, Setd5, Gt(ROSA)26Sor, Gm16161, Cpne9, Emc3, Fancd2, Gm43963, Tatdn2, Sec13, Gm15082, Hrh1, Atg7, Tsen2, Raf1, ENSMUSG00000107994,
Mir7660, Hnrnpf, Gm43863, Ret, Zfp9, Ankrd26, Dcp1b, Cacna2d4, Wnt5b, Cecr2, Bcl2l13, Tuba8, Usp18, Gm44148, Iqsec3, Gm43934, M6pr, Pex5, Lpcat3, P3h3, ENSMUSG00000055818, Ptms, Mlf2, Mrpl51, Ncapd2,
4930417O13Rik, Ltbr, Vwf, Kcna6, Dyrk4, Gm18995, ENSMUSG00000056771, Gm44371, Fkbp4, Gm10069, Gm44000, 2310001H17Rik, Gm47861, Gabarapl1, ENSMUSG00000097675, Smim10l1, Gm44247, Crebl2, 2810454H06Rik, Cdkn1b, Ddx47, Fam234b, Grin2b, Gm26653, Plbd1,
Rerg, Lmo3, Iapp, Pyroxd1, Bhlhe41, Sspn, Caprin2, Sinhcaf, ENSMUSG00000085355, Gm20553, Myadm, Prkcg, Cacng7, Tfpt, Prpf31, Cnot3, ENSMUSG00000085039, Tsen34, Mboat7, Leng8, D030047H15Rik, Ppp1r12c, Dnaaf3, Fiz1, Zfp787,
Gm45841, Zfp28, Gm44863, Zscan18, ENSMUSG00000109594, ENSMUSG00000109724, Zfp110, 1810019N24Rik, Ube2m, Mzf1, Nop53, ENSMUSG00000093249, Kptn, Dhx34, Gm45508, Arhgap35, Gm24708, Pnma8c, Nova2, Sympk, Foxa3, Fbxo46, Qpctl, Snrpd2, Gpr4,
Gm44698, Gm23099, Ppp1r37, Apoc1, Gm45114, Zfp109, Cadm4, Zfp428, Mir7046, Rabac1, Atp1a3, Zfp574, Pou2f2, D930028M14Rik, Gsk3a, Lipe, 4732471J01Rik, Cxcl17, Bckdha, Exosc5, Egln2, Coq8b, Sertad1, Pld3, Ttc9b,
Zfp59, Eid2, Zfp36, Gm44710, Actn4, Gm26604, Psmd8, Kcnk6, Yif1b, Spint2, Zfp74, ENSMUSG00000063623, Gm44872, Gm26920, Zfp566, Zfp260, Zfp382, Capns1, Ovol3, E130208F15Rik, Nfkbid, ENSMUSG00000109467, Hspb6, Proser3, Mir9769,
Lin37, Cox6b1, Gapdhs, ENSMUSG00000097750, Lsr, Fam187b, Gramd1a, Pdcd2l, Gpi1, ENSMUSG00000086631, Kctd15, Pepd, Gm35611, Cebpa, Rhpn2, Zfp507, E130304I02Rik, ENSMUSG00000089273, Zfp536, Pop4, Gm28453, Zfp619, Gm33989, Gm2381, Etfb,
Etfbl, Zfp175, Ctu1, ENSMUSG00000108783, Klk1, Shank1, 1700008O03Rik, Lrrc4b, Pold1, Gm18256, Atf5, ENSMUSG00000074141, Nup62, Med25, Fuz, Ap2a1, Cpt1c, Gm15545, Prmt1, Scaf1, Rpl13a, Pih1d1, Aldh16a1, Lin7b, Snrnp70,
Ppp1r15a, Mamstr, Sphk2, Rpl18, Spaca4, Nomo1, ENSMUSG00000109962, Gm45311, Gtf2h1, Hps5, Tsg101, Uevld, Fancf, Herc2, Gm34121, Ube3a, Mir344f, Peg12, Otud7a, 4930554H23Rik, Nsmce3, Entrep2, BC046251, Selenos, Gm45081,
Chsy1, ENSMUSG00000109342, 4833412C05Rik, Igf1r, Gm29295, Mctp2, Gm44686, Chaserr, Fam174b, ENSMUSG00000091890, St8sia2, AU020206, Gm44639, Fanci, Polg, ENSMUSG00000108599, Gm45168, Kif7, Pex11a, Wdr93, Mesp2, Cib1, Gdpgp1, Prc1, Rccd1,
Unc45a, Furin, Blm, Sec11a, Pde8a, Ap3b2, Ramac, Gm32850, Adamtsl3, Stard5, Gm16638, Tlnrd1, Cemip, Arnt2, Ctxnd1, Nox4, Ctsc, Hikeshi, Eed, E230029C05Rik, Ccdc89, Crebzf, Tmem126a, Gm44907, Dlg2,
Fam181b, ENSMUSG00000054061, Nars2, C230038L03Rik, Ndufc2, Thrsp, Pak1, Myo7a, Capn5, ENSMUSG00000097749, Acer3, Uvrag, Gm45185, Gdpd5, ENSMUSG00000108985, Pold3, Lipt2, Ppme1, C2cd3, Ucp2, Relt, Arap1, ENSMUSG00000110301, Clpb, Anapc15,
Lamtor1, Tomt, Trpc2, Art1, Stim1, Gm45399, Or52i2, Trim68, Gm45527, Cckbr, Cavin3, Gm45667, Tpp1, Lmo1, Trim66, Tmem9b, 4930431P19Rik, Dennd5a, Zfp143, ENSMUSG00000073867, Rnf141, Zbed5-ps, Dkk3, Tead1, Rassf10,
Far1, Gm45615, Rras2, Gm34225, ENSMUSG00000108650, Pik3c2a, ENSMUSG00000108461, Xylt1, Gm45153, Rps15a, Gde1, Vps35l, ENSMUSG00000108979, Knop1, Iqck, Gprc5b, Thumpd1, Abca14, Uqcrc2, Gm45112, Slc68a2, Cdr2, Scnn1g, Ubfd1, Ears2,
Dctn5, Palb2, Plk1, ENSMUSG00000086942, Zkscan2, Kdm8, Nsmce1, Spns1, Rabep2, Sh2b1, Eif3c, Gm25579, Bola2, Slx1b, Coro1a, Gm57854, Doc2a, Ino80e, Hirip3, Asphd1, Sez6l2, Pagr1a, Pagr1b, Qprt, Dctpp1,
Zfp768, 1700008J07Rik, Phkg2, Gm28198, Hsd3b7, Fus, Zfp696, Rusf1, Tial1, Gm32816, ENSMUSG00000108614, ENSMUSG00000096557, Sec23ip, Gm44672, Plpp4, Ate1, Plekha1, ENSMUSG00000086108, Htra1, Acadsb, Ikzf5, Cpxm2, Gm15677, Chst15, Gm10584,
Gm16764, Zranb1, Adam12, D7Ertd443e, 9430038I01Rik, Pwwp2b, Gm16201, Zfp511, Pgghg, Ifitm2, Gm45717, B4galnt4, Ptdss2, Gatd1, Slc25a22, Pnpla2, Tspan4, Polr2l, Gm16982, Tollip, Krtap5-26, Krtap5-21, Ascl2, Gm38321, Kcnq1ot1,
Mir7064, Tnfrsf23, Shank2, Gm14376, Cttn, Ppfia1, Saxo5, Zfp358, Rps23rg1, Camsap3, Prr36, Ctxn1, Cers4, Zfp958, Gm31135, Gm44797, Myo16, ENSMUSG00000084783, Naxd, Spaca7b, ENSMUSG00000047935, ENSMUSG00000092656, Sox1, ENSMUSG00000086770, F7,
Cul4a, Pcid2, Lamp1, Grtp1, ENSMUSG00000099338, ENSMUSG00000107742, Cfap97d2, Champ1, Coprs, Fbxo25, Gm37844, BB014433, Myom2, Agpat5, Atp7b, Alg11, Vps36, Thsd1, Mrps31, Gm45453, Plat, Kat6a, Ank1, Adam9, Tm2d2,
Plekha2, ENSMUSG00000110148, Fgfr1, Nsd3, Ash2l, Kcnu1, Hgsnat, Pomk, Gm45371, Brf2, Rab11fip1, Rnf122, Wrn, Purg, Ppp2cb, Gsr, Smim18, Saraf, Mfhas1, AI429214, Fgf20, Mir7666, Mtmr7, Slc7a2, Pcm1,
Asah1, Snx25, Gm15634, Cfap97, Slc25a4, Helt, Cenpu, Irf2, Gm16675, Stox2, ENSMUSG00000109944, Neil3, Spcs3, Wdr17, Gm45262, ENSMUSG00000109899, Nek1, Sh3rf1, Cpe, Msmo1, Tma16, Npy5r, Gm39185, Sh2d4a, Zfp964,
Zfp963, Zfp866, Gm20422, Atp13a1, Gmip, Pbx4, Sugp1, Mau2, Hapln4, Nr2c2ap, Homer3, ENSMUSG00000087408, Crtc1, Uba52, Fkbp8, Ssbp4, Lrrc25, Rab3a, Mast3, ENSMUSG00000020887, Ccdc124, Myo9b, Haus8, Use1, Ocel1,
Niban3, Colgalt1, Cherp, Tom1, Gm45822, ENSMUSG00000074235, Prmt9, Ednra, 1700092C02Rik, Mmaa, ENSMUSG00000097174, Smad1, Anapc10, Abce1, Gab1, ENSMUSG00000109587, Tbc1d9, ENSMUSG00000074228, Adgrl1, Misp3, Il27ra, Gm26887, Zswim4, Ier2, G430095P16Rik,
Rad23a, Rnaseh2a, Prdx2, Thsd8, Hook2, Trir, Tnpo2, ENSMUSG00000084895, Itfg1, Phkb, ENSMUSG00000106513, N4bp1, ENSMUSG00000098434, Cbln1, Gm2694, Zfp423, Heatr3, ENSMUSG00000055968, Mir7071, Cyld, Gm45641, Gm6658, Rbl2, ENSMUSG00000046413, Irx3,
Nup93, Cpne2, Ciapin1, Coq9, Polr2c, Adgrg3, Gins3, Gm45391, Cklf, Dync1li2, ENSMUSG00000110630, Ca7, Pdp2, B3gnt9, Nol3, Matcap1, Fhod1, Slc9a5, Lrrc36, Ctcf, Gfod2, Mir7074, Slc12a4, Nfatc3, Slc7a6os,
Prmt7, Smpd3, Has3, Cog8, Nip7, Nfat5, Nqo1, Psmd7, ENSMUSG00000109868, Zfp821, Aars1, Exosc6, Rfwd3, Wdr59, Zfp1, Tmem170, Adamts18, Wwox, Cmc2, Cenpn, Atmin, Cmip, Mphosph6, ENSMUSG00000074065, Dnaaf1,
Hsdl1, Taf1c, Kcng4, Cotl1, Klhl36, Usp10, ENSMUSG00000092329, A330074K22Rik, Irf8, ENSMUSG00000097097, Fbxo31, Slc7a5, ENSMUSG00000074052, Banp, Gm27011, Cyba, Mvd, Rnf166, Ctu2, Acsf3, Gm39271, Cdh15, Ankrd11, 2810013P06Rik, Tcf25,
Gm38092, Def8, Afg3l1, ENSMUSG00000088632, 4732419C18Rik, Gm45866, Pgbd5, Cog2, Capn9, Sipa1l2, Gm26759, Gm45805, Tomm20, Pard3, Gm32856, Dync2h1, Dcun1d5, Birc2, Cfap300, Arhgap42, ENSMUSG00000111061, Mtmr2, Fam76b, Sesn3, Bkgd,
Taf1d, Cep295, Zfp26, Fbxl12os, Gm48069, Olfm2, Eif3g, Raver1, ENSMUSG00000086016, ENSMUSG00000111497, Cdc37, Keap1, Slc44a2, Gm39302, Tmed1, Yipf2, Timm29, Spc24, Dock6, Rab3d, Zfp653, Gm16845, Gm49318, Anln, Matcap2,
Gm16164, Npsr1, Gm10701, Dpy19l1, Gm47772, Septin7, Eepd1, Gm48796, Jam3, Igsf9b, Snx19, ENSMUSG00000111109, Prdm10, 4930517E14Rik, Nfrkb, Gm18820, Ets1, Gm47785, ENSMUSG00000110774, Cdon, Hyls1, Pate2, Fez1, Tmem218, Robo3,
AW551984, Gm21915, Gm48565, ENSMUSG00000111462, Tecta, Tbcel, ENSMUSG00000111133, Tlcd5, Pou2f3, Gm30373, Hinfp, H2ax, ENSMUSG00000105072, Gm48853, Cenatac, Upk2, Arcn1, Scn2b, Fxyd6, Gm48135, Sidt2, A830035O19Rik, Gm47528, 4930448E22Rik, Tmprss5,
Ncam1, Pts, Gm47077, Dlat, 2310030G06Rik, Fdxacb1, Cfap68, Alg9, Pou2af2, Arhgap20, Rdx, Gm1715, Acat1, Elmod1, ENSMUSG00000087801, Acsbg1, Mir5710, Skic8, Chrna5, Chrnb4, Ube2q2, Fbxo22, Nrg4, Tmem266, Scaper,
Gm7435, Lingo1, Snx33, Imp3, ENSMUSG00000074284, Sin3a, Prmt2ip, Ppcdc, Fam219b, ENSMUSG00000097445, Ulk3, Clk3, Stra6, 4930461G14Rik, Neo1, Adpgk, Arih1, Hexa, Parp6, Myo9a, Senp8, ENSMUSG00000095956, Uaca, ENSMUSG00000052143, Gm34105,
Gm34424, Kif23, ENSMUSG00000111232, Anp32a, Smad3, Map2k1, Tipin, Dis3l, ENSMUSG00000095892, Cilp, Rasl12, Mtfmt, Plekho2, Trip4, Snx1, Dapk2, Usp3, Aph1b, Lactb, Vps13c, Bnip2, Gm28731, Mindy2, Gm10642, Adam10,
Gm6018, Gm37879, Zfp280d, Gm27253, Nedd4, Pigb, Pigbos1, Rab27a, Rsl24d1, Gm27211, Onecut1, Myo5a, ENSMUSG00000111348, Gm5366, Hmgcll1, Gm26903, ENSMUSG00000093211, Gm47795, Elovl5, Cilk1, Mto1, Gm17324, Slc17a5, ENSMUSG00000111336, ENSMUSG00000111492,
Col12a1, Cdc50a, 4930429F24Rik, Htr1b, Mei4, ENSMUSG00000111820, Gm2109, Elovl4, Tpbg, Rwdd2a, Pgm3, Snap91, Snx14, Syncrip, ENSMUSG00000094179, ENSMUSG00000094263, Snhg5, Zfp949, Morf4l1, Gm37805, U2surp, Gm28424, Atr, 1700065D16Rik, Zbtb38,
ENSMUSG00000085541, ENSMUSG00000101376, Pik3cb, Dbr1, Nck1, ENSMUSG00000057710, Cdv3, 5830418P13Rik, Gm47328, Uba5, Acad11, Aste1, Nek11, Atp2c1, Poc1a, Rpl29, Grm2, Rbm15b, Gm23595, Gm17118, Tusc2, Hyal2, Gm9917, Hyal1, ENSMUSG00000102324,
Rbm5, Rbm6, Inka1, Gmppb, Bsn, Gm37247, Amt, Usp4, Cimip7, Klhdc8b, Ccdc71, Qrich1, Mir425, ENSMUSG00000092915, Mir191, Dalrd3, Wdr6, P4htm, Nckipsd, Slc26a6, Tmem89, ENSMUSG00000025646, Dhx30, Smarcc1, Cspg5,
Elp6, Setd2, Mir128-2, Clasp2, 4930520O04Rik, Trim71, Dync1li1, Stt3b, Gm48007, Tgfbr2, Gm31410, Azi2, ENSMUSG00000084608, Eomes, Golga4, Gm47320, Wdr48, Gm2449, Gorasp1, Ttc21a, Gm47043, Gm39456, ENSMUSG00000111533, ENSMUSG00000110730, ENSMUSG00000110751,
Ccdc13, Higd1a, ENSMUSG00000111079, Gm47117, Gm26797, Gm47128, 9530059O14Rik, Zfp445, Zfp105, Exosc7, Zdhhc3, Gm47159, Tmem158, Lars2, Sacm1l, Fyco1, Usp27x, Gm14379, Plp2, Tfe3, Gripap1, Pim2, Pqbp1, Timm17b, Psmb6-ps,
Dynlt3, Bcor, Gm14635, Atp6ap2, Ddx3x, Kdm6a, Rp2, Uba1, Cdk16, Usp11, Araf, Wdr44, Dock11, Zcchc12, Akap17b, Slc25a5, Septin6, Rpl39, Upf3b, Lamp2, Igsf1, Hs6st2, Sox3, ENSMUSG00000087565, Mtm1,
Cd99l2, Hmgb3, Vma21, Fate1, F8a, Zfp275, Pnck, Abcd1, Emd, Gdi1, Plxna3, Fam3a, G6pdx, Ctag2l2, Rab39b, Gm25421, Pls3, Gm14733, Dmd, Arx, Gm14780, Pdk3, Zfx, Klhl15, Fam90a1b,
Apoo, Gspt2, Amer1, Yipf6, Eda, Nono, Nhsl2, Cited1, Gm14858, Jpx, ENSMUSG00000099189, Uprt, Zdhhc15, Pgk1, Fndc3c1, ENSMUSG00000081748, Hmgn5, Sh3bgrl, Pabpc5, Diaph2, Trmt2b, Gm15154, Zmat1, Bhlhb9, Tceal9,
Rab9b, Radx, Tsc22d3, Psmd10, Atg4a, Kcne5, Gm4995, Tmem164, Lrch2, A230072E10Rik, Fam120c, Huwe1, Gpr143, Nbdy, ENSMUSG00000109128, Cnksr2, Bclaf3, Rbbp7, Grpr, Zrsr2, Gm37329, Gm37144, Tcea1, Rgs20, St18,
Gm37225, Sntg1, Mybl1, Tcf24, ENSMUSG00000104025, Ppp1r42, ENSMUSG00000095780, Arfgef1, A830018L16Rik, Gm23169, Trpa1, Rdh10, Eloc, D030040B21Rik, Ly96, Gm28785, Crispld1, Gm16070, Tfap2b, Paqr8, 6720483E21Rik, Gm28287, Gm7094, ENSMUSG00000099343, Rims1,
Smap1, Gm15702, Gm37895, ENSMUSG00000103004, Gm18443, Spata31e2, Khdrbs2, Gm37618, Prim2, 1700001G17Rik, Gm37905, Ptpn18, Smim39, Gm8022, Gm37335, Ankrd23, Gm37506, Vwa3b, Rev1, Gm5099, Gm16152, Aff3, Cnot11, Map4k4, Il1r1,
Tmem182, Gm20646, Tpp2, Tex30, Bivm, Ercc5, Mettl21e, Gm5700, Gulp1, Gm8357, ENSMUSG00000101702, Gm37535, Gm28055, Stat1, Gm28178, Gm37242, Asnsd1, Gm28551, Asdurf, Stk17b, Gm37863, ENSMUSG00000101130, 4930444A19Rik, ENSMUSG00000061863, ENSMUSG00000087022,
BC055402, Sgo2a, Ppil3, Nif3l1, Orc2, Gm15834, Ndufb3, Hycc2, Mpp4, Als2, ENSMUSG00000103821, Nop58, Gm37977, Fam117b, Wdr12, Cd28, ENSMUSG00000085965, Gm37198, ENSMUSG00000080785, Pard3b, Ino80d, Ino80dos, Eef1b2, Ndufs1, Zdbf2,
ENSMUSG00000087561, ENSMUSG00000092705, 4933402D24Rik, ENSMUSG00000086836, Gm28981, ENSMUSG00000102140, D630023F18Rik, Unc80, ENSMUSG00000103706, Kansl1l, Myl1, Erbb4, Bard1, Mreg, ENSMUSG00000100444, Tmbim1, Catip, Cnot9, Plcd4, Cyp27a1, Wnt6, Gm16582, Cryba2, Gm29253, Glb1l,
Stk16, ENSMUSG00000099204, Tuba4a, Gm15179, Chpf, Tmem198, Stk11ip, Slc4a3, ENSMUSG00000100553, Epha4, Gm28386, Acsl3, Utp14b, Gm29187, ENSMUSG00000104497, Gm28071, Gm6189, Gm38062, Irs1, Col4a4, Col4a3, Gm47955, Gm47969, Slc16a14, Gm28100,
Psmd1, B3gnt7, Gm28626, Nucleolin, ENSMUSG00000073627, Dis3l2, Gm37541, Gm37447, Gm26187, Kcnj13, Gm38365, Ugt1a7c, Gm29336, 1700067G17Rik, Sh3bp4, ENSMUSG00000101997, Cops8, Gm36970, Mlph, Ramp1, Gm37036, Or6b3, Gm28478, Gpr35, ENSMUSG00000101952,
Neu4, Slco4c1, Panct2, Gin1, Gm7967, Gm22034, Gm8004, Tnfrsf11a, Gm20753, ENSMUSG00000054006, Bcl2, Kdsr, Serpinb5, Serpinb8, Cdh7, Dsel, Clasp1, Gli2, Inhbb, Sctr, ENSMUSG00000099957, ENSMUSG00000101386, Dpp10, Mgat5, Map3k19,
Rab3gap1, ENSMUSG00000099760, Gm38330, Cd55, ENSMUSG00000085526, Gm37109, Gm28857, Il19, Gm25549, Gm15849, Gm22609, Lrrn2, Gm26616, ENSMUSG00000116158, Etnk2, Gm28441, Prelp, Adipor1, ENSMUSG00000101955, Lgr6, Ptpn7, Elf3, ENSMUSG00000054412, Mroh3, Inava,
Gm37799, Gm28501, Gm37101, Nek7, Zbtb41, Brinp3, Ptgs2, Ptgs2os, Gm20631, Hmcn1, Colgalt2, Gm15479, Apobec4, 1700040K01Rik, Gm38009, Npl, Gm18727, Gm37622, Gm38038, Cep350, ENSMUSG00000102833, ENSMUSG00000102372, Angptl1, Ralgps2, ENSMUSG00000101905,
ENSMUSG00000109913, Cryzl2, Gm38256, Pappa2, ENSMUSG00000073528, Mrps14, Rabgap1l, Gpr52, Gm37634, Prdx6, Gm7496, Mir199a-2, Dnm3os, Vamp4, Myoc, Gm22671, ENSMUSG00000092188, Gm37644, Kifap3, Scyl3, Mettl18, Firrm, Gm37119, Nme7, Blzf1,
Gm32569, Tbx19, Mpzl1, ENSMUSG00000102363, Gm37856, Styxl2, Ildr2, ENSMUSG00000091393, Aldh9a1, Mgst3, Lrrc52, Pbx1, Ccdc190, Gm15852, Hsd17b7, 3110045C21Rik, Ddr2, Nos1ap, Gm7299, Fcgr4, Ndufs2, B4galt3, Ppox, Dedd, Arhgap30,
Tstd1, F11r, Gm37787, Ncstn, Copa, Pea15a, Atp1a2, Kcnj10, Igsf9, Crp, Grem2, Exo1, ENSMUSG00000084749, Gm37706, Akt3, ENSMUSG00000101746, Adss2, Gm16564, Psen2, Gm31728, Itpkb, ENSMUSG00000055676, Gm36933, Stum, Gm37267,
Lin9, Tmem63a, Gm36961, ENSMUSG00000089429, Enah, 1700047M11Rik, Capn8, Ccdc185, ENSMUSG00000103451, C130074G19Rik, Mark1, Iars2, Gm37785, 9630028B13Rik, Lyplal1, Gm3809, Gm19058, Spata17, Esrrg, Kcnk2, ENSMUSG00000104507, Cenpf, Angel2, Gm31373, ENSMUSG00000103964,
Tatdn3, Nsl1, Atf3, D730003I15Rik, Ppp2r5a, ENSMUSG00000097416, ENSMUSG00000102915, Mir3473c, Traf5, Gm26879, Rcor3, ENSMUSG00000100872, Utp25, Camk1g, Cd46, Plekhg1, Vip, ENSMUSG00000110983, Ipcef1, Lrp11, B430219N15Rik, Zc3h12d, Tab2, ENSMUSG00000111165, ENSMUSG00000101621,
Gm48280, Fbxo30, ENSMUSG00000097007, Gm10335, Gm40604, Gm47760, Olig3, Il22ra2, Slc35d3, ENSMUSG00000111447, Mir7663, Tbpl1, Gm47843, Slc18b1, Moxd1, Gm15271, Akap7, Rnf146, Gm30698, Rspo3, Gm48159, Trmt11, ENSMUSG00000088600, Hey2, Trdn,
Trappc3l, Dse, Tspyl1, Gm26564, Slc60a2b, ENSMUSG00000097890, Mfsd4b3-ps, Gm48839, Rpf2, ENSMUSG00000065870, Snord3a, Gm8948, Cdk19, Ddo, Wasf1, Cdc40, Zbtb24, Mical1, Ccdc162, Scml4, ENSMUSG00000111293, 1700027J07Rik, Popdc3, Gm15934, Lin28b,
Hace1, Dcbld1, Nus1, ENSMUSG00000112528, Duxf3, Gcc2, Septin10, Sowahc, P4ha1, ENSMUSG00000071280, Micu1, ENSMUSG00000094824, Vsir, Cdh23, Pldi, Sgpl1, Adamts14, Gm48074, Pald1, Eif4ebp2, Ppa1, Aifm2, Kifbp, ENSMUSG00000105203, Ddx21,
Gm47257, Stox1, Slc25a16, Rufy2, Sirt1, Dnajc12, Ctnna3, Lrrtm3, Reep3, ENSMUSG00000112619, Zfp365, Mrln, ENSMUSG00000052426, ENSMUSG00000037747, ENSMUSG00000112870, Zwint, Rab36, Gm5779, Susd2, Ddt, Gstt3, Gm20441, Mir6409, Dip2a, Pcnt,
ENSMUSG00000112773, ENSMUSG00000112612, Col18a1, Pofut2, Gm10941, Slx9, Ube2g2, Tspear, Cfap410, Gatd3a, ENSMUSG00000112641, Cstb, Hacl2, Syde1, ENSMUSG00000112021, Gm30400, Plpp2, Mier2, Cimap1d, Tpgs1, Gm48495, Mir6910, Plppr3, Kiss1r, R3hdm4,
Grin3b, Stk11, Cbarp, Fam174c, Gm15122, Rps15, Plk5, Onecut3, Gm49322, Mknk2, Mob3a, Izumo4, Dot1l, Jsrp1, Lingo3, Sppl2b, Lsm7, Diras1, Gm16099, Sgta, Map2k2, Matk, Apba3, ENSMUSG00000090230, Cactin,
Hmg20b, Mfsd12, Tektip1, Dohh, Gm16104, Nfic, Ncln, Tle6, Sirt6, Gm10778, Zfp938, Gm4924, Uqcc6, Gm40723, Appl2, Gm37908, ENSMUSG00000112326, Prdm4, ENSMUSG00000112613, Rtcb, Timp3, 1810014B01Rik, ENSMUSG00000089666, Gnptab, Slc17a8,
Anks1b, Tmpo, Gm47081, Gm47084, Gm32468, Mir1931, Amdhd1, Ccdc38, Ntrn4it1, Gm48126, Fgd6, Vezt, Gm49628, Tmcc3os, Gm48880, Ube2n, Gm33377, Gm48505, 4930556N09Rik, Gm18409, Cep290, Tmtc3, Gm15666, Tmtc2, Gm15663,
Ppfia2, Csrp2, Caps2, Kcnc2, ENSMUSG00000084501, Tbc1d15, Tmem19, A930009A15Rik, Ptprb, Kcnmb4os2, Kcnmb4, Gm26579, 1700030O20Rik, 4930579P08Rik, Gm5781, Cct2, Gm48903, Nup107, ENSMUSG00000112711, Gm47461, 9230105E05Rik, Hmga2, Gm38289, Msrb3, ENSMUSG00000086522,
Gm10741, Tbk1, D930020B18Rik, ENSMUSG00000112417, Gm36208, Gm47862, Lrig3, ENSMUSG00000112208, Mettl1, Eef1akmt3, Slc26a10, Dtx3, F420014N23Rik, Kif5a, Dctn2, Ddit3, ENSMUSG00000092384, LOC139637967, Mars1, Arhgap9, Gm47200, ENSMUSG00000086499, Lrp1, Gm16229, Nab2,
ENSMUSG00000040195, Myo1a, Gm52965, ENSMUSG00000088393, Gm17201, Slc39a5, Nabp2, Mir6917, Gm47540, Ormdl2, Sarnp, Itga7, Gm25494, Or6o1-ps1, Or9r3, Neurod4, Sfi1, ENSMUSG00000088519, Gm11947, Gal3st1, Gm11959, Cabp7, Ewsr1, Ccdc117, Mrps24,
Pgam2, Pold2, Ykt6, Nudcd3, A730071L15Rik, Ppia, Gm22123, Tbrg4, Ramp3, ENSMUSG00000083075, Gm11976, Gm11990, Hus1, Gm11992, Sun3, 1700042O10Rik, ENSMUSG00000086584, Peli1, Wdpcp, Mdh1, ENSMUSG00000077621, B3gnt2, Zrsr1, Xpo1, Pus10,
Pex13, ENSMUSG00000085167, Gm10466, Fancl, Pnpt1, ENSMUSG00000086725, Mtif2, Rps27a, Clhc1, Gm12094, Acyp2, ENSMUSG00000083990, ENSMUSG00000085772, 4930524B15Rik, Mpg, Rpsa-ps4, Gabrp, Spdl1, ENSMUSG00000064577, Tenm2, Nudcd2, Hmmr, Gabrg2, Gm12148, Rnf145,
4930597A21Rik, Ebf1, Sox30, Mir8100, Garin3, Rack1, Gm25296, Trim41, Or2y1f, Gfpt2, Mir6919, Ltc4s, Maml1, ENSMUSG00000072982, ENSMUSG00000081296, ENSMUSG00000093734, Col23a1, ENSMUSG00000084744, Ppp2ca, ENSMUSG00000093006, Gm12206, Skp1, 9530068E07Rik, Fstl4, Hspa4,
Zcchc10, ENSMUSG00000049427, Sowaha, ENSMUSG00000054450, Septin8, Carinh, Slc22a4, Sap30l, Cnot8, Mrpl22, ENSMUSG00000087347, Or2t29, Trim58, ENSMUSG00000088222, Or2w3b, H2bc27, Obscn, 2310033P09Rik, ENSMUSG00000072898, Arf1, Wnt9a, Zfp867, Zkscan17, 4933439C10Rik, Flcn,
ENSMUSG00000087249, Cops3, Nt5m, ENSMUSG00000098349, Gid4, Atpaf2, Dhrs7b, Map2k3, Map2k3os, ENSMUSG00000080912, Aldh3a1, B9d1, ENSMUSG00000060808, Gm12272, Sack1g, Slc5a10, ENSMUSG00000064939, Snord49b, Snord49a, 2410006H16Rik, Lrrc75a, Mmgt2, ENSMUSG00000086674, ENSMUSG00000086677, Cdrt4os1,
Gm12289, Hs3st3a1, Gm12291, Elac2, Shisa6, Tmem220, Adprm, Sco1, Myh1, ENSMUSG00000085479, C78197, Pik3r5, Mfsd6l, Ndel1, ENSMUSG00000088910, Pfas, Tmem107, Snord118, Gm12306, ENSMUSG00000088787, Aloxe3, Wrap53, Mpdu1, Mir1934, Senp3,
Tnfsf13os, Tnfsfm13, Tnfsf12, Zbtb4, Plscr3, Tnk1, Tmem95, Mir6924, 2810408A11Rik, Neurl4, Ybx2, Slc2a4, Cldn7, Gabarap, Acadvl, Dlg4, Bacc1, Alox12e, Arrb2, Med11, Gltpd2, Pld2, ENSMUSG00000072768, Mink1, Slc25a11,
Rnf167, Spag7, Camta2, Zfp3, Rabep1, Rpain, Nup88, C1qbp, Dhx33, Smim48, Aipl1, Pitpnm3, Gm57849, Atp2a3, Camkk1, 4732414G09Rik, Ncbp3, Haspin, P2rx5, Tax1bp3, Emc6, Ctns, Shpk, Or3a1d, Ccdc92b,
ENSMUSG00000093164, Cluh, Mnt, Gm28180, Hic1, Mir132, Mir212, 1700016P03Rik, Ovca2, Rtn4rl1, Slc43a2, Myo1c, Glod4, Mrm3, Timm22, Bhlha9, Trarg1, Blmh, Nsrp1, Mir423, Ankrd13b, Trp53i13, Gm10392, Taok1, Cryba1,
Sez6, Flot2, Rpl23a, ENSMUSG00000065676, Proca1, Supt6, Sdf2, Tmem97, Gm44787, Gm11199, Omg, ENSMUSG00000070354, Evi2a, Mir193a, ENSMUSG00000086474, Suz12, Atad5, Adap2, 5730455P16Rik, Cdk5r1, Tmem98, Gm11418, Ccl2, Ccl7, Cct6b

Transcription factor: Ascl1 (achaete-scute family bHLH transcription factor 1)
